Factor: UBTF (upstream binding transcription factor) (part 1 of 5)
Species: Homo sapiens
Database: GTRD 20.06
Method: at least one ChIP-seq meta-cluster of the factor in the promoter, -1000 to +100 bp from the transcription start site

Bound genes (12682):
AC134772.1, AC006504.7, ENSG00000233871, EIF3E, KLHL13, WASHC2C, LOC100507053, ENSG00000277511, SMAP2, SEMA4F, ENSG00000266522, ENSG00000233529, PHF3, HSPA7, DLX2-DT, TRIM3, HEG1, ENSG00000251363, YBX1, ZNF227, PYGL, CCDC126, LBR, ENSG00000233396, ILF3,
LINC02432, PTGS2, NUCKS1, ENSG00000280431, ZNF875, DNLZ, ENSG00000225513, ATP5PF, FGF22, ZNHIT6, CCNT1, TAOK3, ENSG00000276431, ENSG00000227438, ADAMTS16, KDM4B, EVX1, NFAT5, MIR4519, OVOL2, CYP2U1, ENSG00000279539, ENSG00000237438, KHDC4, AC011374.1,
C8orf33, OAS2, COX19, CHD6, ENSG00000231770, LINC02352, ABCC5-AS1, ENSG00000237276, ENSG00000213888, FBXO30, OXA1L, CUTC, KCNAB2, STK24, RANBP1, PSKH1, FASTKD3, PITPNC1, FRAT1, ECI1, KCTD6, LIG4, TRIM8, LOC100505942, INO80B-WBP1,
LOC105371574, ANKRD9, DDX19A, ENSG00000258077, MAT2B, ZNF83, FRAS1, ENSG00000225979, ENSG00000269303, DEPDC1-AS1, KAZN, CCDC63, THYN1, COTL1, SLC25A15, PPIE, MYCBP, MME, HAS2-AS1, NPHP3, ACVR1C, NPPC, ENSG00000276685, PPP1R3B, MIR5708,
HCRTR1, USF2, MTFR1, PLEKHJ1, ENSG00000230165, LINC02202, NTN3, ZNF274, ZNF398, SNRPD3, IGFLR1, KCNH3, ERICH6, IRF7, LACTB2-AS1, AC002094.4, UFC1, ROBO4, XRCC6, ZNF30, SLC25A23, ELOC, RNU6-382P, MOS, H2AC4,
EHHADH, REEP1, LOC124900270, ATP1B1, DNAL1, ATAD2, UHRF1, THAP5, WDR25, TMEM45A, ENSG00000279746, HPF1, RTTN, RPL31, GCLC, GAS1, SMS, RBM45, KDM2B, PRDM8, C8orf44, ADGRL3, CD200, ZNF321P, FTH1,
CHMP7, MAP3K12, SRGAP1, KRT18, PLPP6, MAP2K3, PEX7, TNPO1, TMEM37, SLTM, FAM131A, LMAN2, CHM, ENPP1, WFDC21P, C16orf95-DT, CD74, MGAT4A, DNAH11, PGP, ENSG00000223734, ENSG00000250016, INTS6-AS1, RNF10, FANCE,
PSEN1, NTAQ1, TKT, PARVA, S100A13, TTC23L-AS1, TROAP, HIST1H3B, LSM4, MOXD1, COPB2, UBE2Q1, LINC01273, KPNB1, ENSG00000272869, IQSEC3P3, PHB1, NDUFS2, LRP4-AS1, SH3PXD2A, TMEM67, SHCBP1, MORN5, MCM4, LINC02356,
CHD1L, STK17A, AC008808.1, CMPK1, RNF135, FAM149B1, ENSG00000181222, RBM18, PGLS, APCDD1, MTERF1, ENSG00000267530, MLF2, AP001437.1, TLE1, EIF3L, FAM181A-AS1, TANC1, LAMTOR2, CTHRC1, KLC2, MCCC2, RIMS2, H2AZ2-DT, SYTL1,
TMEM25, HCG18, MAN1B1-DT, HSPD1, TRIM29, ENSG00000258957, SCHIP1, ENSG00000259115, TEAD2, TSEN34, GYG1, TBC1D5, CDH1, USP12, MSX1, EHMT1, SMAD1, TTC19, AL512488.1, ENKD1, FAM131B, RAB4A, CA3, USP38-DT, AC138207.4,
RNF2, ZNF394, MPP2, MAN1A2, TSPAN15, RNF141, KCNT1, TGS1, RPL6, RAB30-DT, RNF187, ENSG00000268750, DAPK2, ENSG00000253549, TRIM59, KLHL28, ABI2, GTF2F1, VPS4A, EDC4, ENSG00000236816, ENSG00000251131, TTC9C, EPHX2, PLCB3,
TNFRSF10A-DT, OSGEP, SMDT1, PTCD1, ENSG00000273432, MRPS31P5, HSD3B7, AC127002.2, UBC, AL138831.1, BLVRB, TMEM64, KCNJ2, LRRN1, TTLL4, C17orf75, CCDC112, CD164, FNTA, MARCHF6-DT, ENSG00000259060, DDX1, LIMK2, EML3, GIPR,
IGSF11, ADGRV1, BBS9, NEURL2, MSANTD2-AS1, ZNF318, KMT2D, SETDB2, MAU2, LOC124902280, AC116158.2, PARL, KIRREL1, MEPCE, ANXA8, ARHGEF12, UQCR10, CLK3, HYMAI, LINC01585, PIGU, LRRC37A11P, ENSG00000270469, GATAD2A, ERLIN2,
SEC31A, TMEM40, ANGPTL6, NUDT8, C10orf67, PRUNE2, OCIAD1, PDCD6IP, LOC124906712, BTBD3, NCOA6, PAFAH2, DDIT4, CREB3, GORAB, PFKFB4, CYB561A3, PLK3, CASP7, CREB1, B4GALT3, MED28-DT, SNAP29, TADA2B, LGI3,
ENSG00000234509, ABHD17A, AP3S1, EBAG9, FIZ1, SPRY4, MANBAL, E2F4, AP3B2, DNAJC27, ENSG00000244627, ZNF236-DT, ENSG00000273167, IRF5, SGMS2, WDR83OS, ANKRD24, COPE, ENSG00000215878, RNF213, TBCEL, HLA-F-AS1, CYP27A1, NLRP3, ENSG00000253120,
TRAPPC3, BCL2L2, ENSG00000226067, PRC1, FBXO15, C1QTNF1, ENSG00000265451, C5orf34, OBSCN-AS1, PCNX2, HDHD5-AS1, PCNA, SYNE1, FAM124A, ENSG00000215765, DRD2, TRIM26, MYBL1, RARB, ACTR2, SLC5A3, RBBP4, RPS6KA6, ENSG00000224032, BMI1,
AL645924.1, ARL4C, MTF1, RANBP3-DT, ETV3, ENSG00000279306, RMDN2, RBMS3, ADRB1, APOE, ENSG00000261002, ENSG00000256632, ENSG00000239969, SACK1E, TAPT1, LZTR1, ZNF548, ENSG00000280302, RPL23AP79, AL161668.1, ARHGEF19, NAPA, CSRNP2, ENSG00000255966, NIT2,
TRIM52, AC135178.4, MTMR8, ENSG00000249673, LINC03143, FGF5, AC002470.1, ENSG00000182621, BEST3, TP53TG1, GDPD5, AP000692.2, BRSK2, PYM1, FASTKD5, CTSC, ENSG00000270761, COLCA1, ENSG00000204055, CCDC71L, FSIP1, EMP3, GM2A, ZHX1, AC083843.2,
QNG1, VPS13C, CSRP1, RNU2-37P, VGLL4, PPIEL, CREG2, E2F1, THAP3, ENSG00000253633, ENSG00000223473, PCSK4, PAIP2, ENSG00000115239, LINC01097, WDR70, PDK2, LRIG3-DT, QTRT1, ZNF362, SNX15, RABEP1, M6PR, ATG4D, VPS39,
DUSP5, CFL2, N4BP2L1, BCL2, STARD9, WDR5, DERL2, RLIG1, ERLIN1, TRIO, PTPA, MDM4, UQCRB, RPS27A, MAN2B1, HMGA2, NIN, CDCA7L, HEIH, SERBP1, THEM6, NDUFAF1, AC022364.1, DPCD, ENSG00000226659,
PNPLA7, SH3RF2, DCTN4, PAXIP1-DT, ENSG00000254481, ENSG00000176700, HSBP1L1, NCK1, WFS1, DLX4, CTPS2, MFHAS1, F8, LMNB1-DT, HYI, PHF20L1, RAB10, RAB11FIP5, PRKCH, ENSG00000203761, ENSG00000242073, SLC44A3, NR2C2, RASIP1, MIIP,
DEPTOR, MEGF8, HEXA, KCTD3, CHD1, DCAF15, GPR176, RBP1, ENSG00000259066, IDNK, GTF3C2-AS2, PPP3CA-DT, ZIC2, TXNIP, SCFD2, THBS4, KIAA1143, UBR3, LINC01730, GEMIN8, MCTP2, MYO1D, ENSG00000274874, EID3, CIMAP1D,
ENSG00000275559, WHRN, POU2F3, ECI2-DT, MYO15B, EMX1, WWTR1-AS1, BCL2L2-PABPN1, MZB1, WIF1, CRIP1, C12orf42, TRAM2-AS1, NMT2, MTHFD1L, ENSG00000251508, PHAX, GLYCTK, PRKCA, ENSG00000279613, ENSG00000179082, SLC50A1, MRPS18A, PKP4, VPS72,
GINS1, RHOF, PLEKHO2, SEC14L1, BDH1, SUGT1-DT, ANO6, CCDC39-AS1, PCGF3-AS1, TIMM23B, ENSG00000232765, IPO5, RGS7BP, RBM15B, ZBTB33, QTMAN, MFSD11, NT5C, PPP1R7, ENSG00000230695, TSPAN14, ZNF8-ERVK3-1, GREB1L-DT, TUBA3FP, ENSG00000231424,
WDR87, MT-TV, ARCN1, GRAMD1A, DDI2, ENSG00000270177, KLHDC1, ZNF491, SLC30A5, MATR3, ALG2, ZNF700, GPER1, SNX4, FMR1-AS1, YKT6, STK17B, NVL, ZNF611, AGR3, ENSG00000164053, KCNK5, AC020922.4, ENSG00000244513, ZYG11B,
CFAP58, ENSG00000235108, ERCC2, MYL12-AS1, MED12L, PLSCR3, H2AJ, ZBTB35, EPC1, CRISPLD2, IDH3A, TMEM14C, FBXL12, ZNF630, SF3B5, HOXB6, RPS20P29, UGT8, MYSM1, PPP5C, PTPN1, EPS15L1, C1orf53, ADAMTS17, SAFB2,
EXT1, SRP14, SERTAD3, RFXANK, SSH3, SENP1, LIMS1, CAAP1, AC080188.1, RTL8C, PEBP4, ENSG00000281741, SPA17, PRDM5, GALNT18, AP001107.3, GJC3, SUFU, TFPI2, TRMT1, NLN, KAT5, HOXC10, RHBDD1, USP33,
ASIC2, PRKCQ, CABP1-DT, AC012615.1, MAPK9-DT, IL20RA, WDR83, BRMS1, UBE2H, APEX1, SLC36A4, CNPPD1, C1GALT1C1L, ZBTB9, RNU4-2, UBA52, KANSL1, FNDC10, ZEB2, ENSG00000259053, BACH2, NSRP1, SIAH1, NUP43, SYT6,
CNOT2, INSIG1, MED14, SORBS1, PSD3, PLA2G4C, ENSG00000266036, CAMKK2, NKIRAS1, NLRX1, OXSM, AL691403.2, PCED1B, TM9SF1, DOCK4, DEGS1, PAQR5-DT, COQ10A, ENSG00000260156, NSUN6, GTSE1, CGNL1, RNF115, IRF2BP2, TAF4,
TLCD1, ZBTB44, FHIP1B, SYNDIG1, ENSG00000256206, FAM47E-STBD1, ATF4, HNRNPU, MYPOP, GFRA2, INTS6L-AS1, NPEPPSP1, JMJD8, AC117383.1, COA5, GADD45A, LOC100422497, H1-5, MMAB, MIR4453HG, PLEKHG2, KLF2, FKBP8, ENSG00000254732, CEP135,
SEPTIN7P9, CDCA2, TTI2, SLC25A48, FRRS1, AC098614.1, OGDH, WRNIP1, GRK5, AL683887.1, MEGF9, RORA-AS1, PIK3R1, MSH5, AL353593.1, ZBTB3, BICD1, OGA, AL359878.1, LYPD6, IFT56, AC015712.1, TLX2, SAT2, ADAT1,
ENSG00000250519, AC243571.2, CRYBB3, SLC8A1, MTG2, TPRA1, PTENP1, COX15, AP006621.4, AIMP1, STAP2, SLC41A3, ENSG00000234353, DCTN5, ATAD3A, SV2A, PABPC1L, PRSS27, KCNE3, SLC22A15, ENSG00000237753, RPGRIP1, LINC00933, TRPM3, SAP130,
AL109976.1, GTF3C2, LTA, DOCK3, TMEM35B, ALDH3A2, CPEB3, FANCM, TXNDC5, MT-TL2, TMC4, IGFBP4, JAK2, LIPT2, ENSG00000111780, CHCHD7, NOB1, ANKHD1-EIF4EBP3, QSOX1, CARD10, ZNF782, SETBP1, FAM110C, PLEKHH1, XRRA1,
PCMTD1, TTC14, KCNH1, POU4F1, CCDC43, HMGA1, AL136172.1, GCFC2, METTL26, ARF1, TTF2, EXOC5, NDUFV1, UQCRQ, ERBB2, DDX31, SHROOM3, IQANK1, REPS1, EFCAB7, SLC6A4, ZNF767P, ETNK2, OTULIN, ENSG00000225762,
COPZ1, RNF34, ENSG00000255517, NIBAN2, GUSBP1, MAD1L1, TOM1, MCM8, NEK2-DT, MSN, IKBKG, GOLM2, MBNL1, PIP4K2B, TRAPPC10, AC004839.2, ABCC11, POLR3E, AL592114.3, RAET1G, TZMP1, ENSG00000258082, GOSR1, RMDN1, SPECC1L,
AC074011.1, ABCA2, PPP2R3C, ENSG00000282840, RREB1, ENSG00000215440, KCNQ4, PTPN21, JPT1, C1orf21-DT, CCDC82, ANPEP, TTC9, NPAT, PPP1R18, FBXO24, MIR3681HG, MKNK2, SSH2, ENSG00000272967, FKBP5, DLGAP4, LOC101928532, SLC22A8, CFAP20,
ZNF562, ENSG00000277142, NUDT6, MGAT2, ING2, CCDC117, ABAT, FGL2, PPAN, PACS2, LACTB, LIPG, G6PC3, PRR3, GORASP1, SF3A3, CDK16, PLK1, CCDC157, RBM25, GRIN3B, TMEM128, RGMB, FNDC11, CTDP1,
TUBB4B, PAK1, MEMO1P4, ZBTB25, SH3BP4, BAP1, RBPMS-AS1, AL356441.1, LRP2BP, KIR3DL3, RNPS1, LOC101928053, ENSG00000248613, GALK2, SERPINE2, ENSG00000197182, RIPPLY3, UPK2, CXCL14, CASKIN2, ENSG00000257800, ENSG00000280187, RND2, NOTCH1, SEC23IP,
JUP, PAM, SPPL2A, HSPA8, CCDC34, ADSS1, GREM1-AS1, EPN1, TK2, ENSG00000260565, WDR11-DT, TMEM263, AC118755.2, ENSG00000228265, CAVIN3, HNRNPLL, ZNF517, MELK, CTTNBP2NL, MC5R, ELP2, AC009133.4, SIX4, AC103855.3, ACD,
TRAPPC6B, DNAJC11, ENSG00000223749, ENSG00000260944, RRAD, SHF, ENSG00000253582, HEATR5A-DT, SNRPD1, ENSG00000280987, LINC02210, PRANCR, AC027575.2, PITX1, SNX3, LOC100422528, PITPNM2, UQCC5, ENSG00000269961, FNDC3A, RBMX, RNF167, COMMD2, BRINP1, STIM2-AS1,
SLC7A6, WDR3, EPC1-AS1, ANO2, AL158151.3, ADGRG6, SNORA24B, ENSG00000264668, STUM, ENSG00000178882, DMKN, AASDH, ENSG00000226886, GSX2, MIR4795, STX10, LOC105274304, IRX3, STKLD1, ENSG00000259404, GNG12, FAM216A, PLAAT3, SMAP1, MSANTD3,
MRPS30, ENSG00000244560, KLF7, Z82244.2, RPL5, ATP8B3, AC068205.1, AATBC, VEZT, ENO3, RSPO2, ZZZ3, IKZF3, ENSG00000064489, OBSL1, ZNRF2, ZBTB45, H2AC14, BTG1, WNT11, MAP2K5-DT, ABHD14A-ACY1, LINC01770, PTPN13, PLXNA2,
YOD1, RPL17P38, LILRB3, ULK4, ENSG00000253395, TRIB3, TPGS2, SNORD43, TIPE3, TCERG1L, OR1M1, TRMT9B, IL23A, UNC5C, MORN4, DOCK8, AC022007.1, CCND3, ENSG00000279227, ENSG00000250264, INTS5, NPW, CFAP57, FAM234B, RALBP1,
ENSG00000269054, TBX6, LAD1, FGD4, GALK1, MST1, CSF2RB, NME4, SRCIN1, EPS8L2, USP15, DPY30, KDR, DCBLD2, TNFSF12, MRPL28, SPACA6, KCNJ5, ENSG00000228175, ATXN2, CACHD1, APAF1, GPR19, ENSG00000277112, XPOTP1,
LOC105373888, PTPN11, MERTK, CCT6A, CNN3, ENSG00000258999, NOC2L, LINC01978, ULBP1, PSD2-AS1, BMPR1A, RPL35, ENSG00000228485, SERPINB2, SPIN1, SH3GLB1, ATF7, WNT10B, HRAS, PAXBP1-AS1, SREK1IP1, ZNF689, ENSG00000279048, NRP2, QSER1,
GUCD1, UBR4, VRK2, SPOP, AL590666.3, AL390816.2, GAN, KDSR-DT, HAPLN3, PCSK9, GFUS, ZNF223, EXD1, RPS6KA4, LINC01285, SREK1, SNRNP35, AC091133.3, ZNF770, ENSG00000212127, GTF2E1, SLC71A2, LITATS1, PUS1, YWHAE,
NME6, NSD1, VN1R35P, RAD52, CYTH2, SCARB1, POLK, HOXA2, HS3ST1, NOL8, TMA16, LINC02226, LGR5, ENSG00000274922, AL162311.3, SLC1A3, AMPH, DCAKD, AL392046.1, ZSCAN21, SEPTIN4-AS1, RAB35, ZNF18, BRD9P2, CCDC86,
DUOXA1, PAN3, FAM133A, ENSG00000223635, TNKS2-DT, RBM47, DIXDC1, LOC105370532, HUNK, NAA35, MIR4482, SCPEP1, ENSG00000280032, ENSG00000248334, ATP6V0D1-DT, MOCOS, EIPR1, ENSG00000253720, ENSG00000229647, ENO1-AS1, BMS1P4, TRIM36, GARIN2, ENSG00000254182, RNA5S17,
WWC1, FUT8, TMEM126B, DUSP10, AC145423.3, COX6B1, HDAC4, AL139286.2, RBBP6, ATP5F1A, AC010761.6, RPS29, LOC124904917, DDAH2, BNIP3, CATSPERB, PMEL, ZNF732, SKI, ELAVL2, MTCP1, SNAI1, LIN54, HTATIP2, DUSP15,
SNRPF, ZNF165, RPAIN, EXTL2, KCNJ2-AS1, AP000911.1, ENSG00000267416, CEMIP, ZNF503-AS2, CDKL3, ANP32A, ATG14, SOBP, RSRP1, BRD3OS, ZNF780A, AKAP10, KIAA1217, FGF9, TMEM94, USP48, PSMD3, ENSG00000225938, EBF1, ENSG00000272931,
ENSG00000258658, HYPK, C8orf76, DDB1, NSMCE4A, ARL4A, ENSG00000233108, UGDH, PTRH1, MAF1, HEY1, SNAI2, MT-CYB, FASN, RPL14, MAST1, ALDOA, DLG5, LTO1, ENSG00000258924, PLD5, AL137060.3, SPTBN4, SH2D5, LMF2,
TTLL3, BIVM, CUL4B, GRAMD2A, FZD6, CHFR, TMEM123-DT, ANAPC7, ZNF529, BORCS7, INTS9, H2AC12, CFAP77, ALKBH4, ISG20L2, RAVER1, FAM20A, ENSG00000253603, TCF3, MSH6, ENSG00000215368, AAR2, AC010504.1, PARP10, CAMKV,
HHIP, FAM161A, ENSG00000233766, UBR1, ATM, SEH1L, CCDC142, CHROMR, NELFA, WAC, JPX, DSCC1, AL162231.2, COL2A1, PRKAG1, LINC01140, PALS1, EIF2AK1, CHST12, DYNC2I2, ZNF852, DDB2, AC087752.3, DYNLT5, LOC101927687,
LPP-AS2, TUBD1, SHISAL2B, FADS2, AP000936.1, BRAT1, SGCB, HM13, PKIB, NUP188, SEC23A, TSSC4, TRIP11, OGFRL1, ELFN2, ENSG00000280277, NAALADL2, TUBA1C, ZNF789, LOC124902534, TEC, DYM, UBAC1, SIDT1, ARPC2,
ATP1A1, HSP90AA1, BCS1L, MBD2, ENSG00000272888, ZNF558, CEP57, TOR1A, FBXL5, ISL1, RNF44, PHF1, PLAUR, GRB2, ZNF106, RPLP2, TRIB2, ENSG00000229970, DHX40, HNRNPDL, POLE3, PLPP3, FOCAD-AS1, SNX30, MGAT1,
ESD, ICA1L, RDH10-AS1, PPP2R5D, MIR210, ENSG00000186301, DYRK2, ZNF662, PCBP1, SERINC1, BCAR1, NUDT21, SNX7, SRP19, SEPTIN4, ARIH2, EP300, ADPRM, EAF2, TRABD2B, BATF2, FSD1L, METTL14-DT, FIBP, DNAJB5-DT,
MIR191, EML1, RBP4, POLR1C, DHX30, MOB4, GCH1, FGD5-AS1, GNPTAB, AHI1-DT, BRI3, B3GALT6, ENSG00000250231, RABAC1, PEX2, ENSG00000251445, ZNF367, COQ6, IFT46, TDRD3, PCDHA13, ZCCHC8, SOX21, ENSG00000206120, RING1,
ADA, MRPS18B, SLC2A1, FSAF1, TMEM243, MARS2, ENSG00000258777, TDH-AS1, MIR3681, PCGF3, RALB, TP53RK, USP40, RASSF4, TFEB, PARD6B, FLI1, LOC101929470, STON2, RNF19B, ARFIP2, CLASP2, PABPC4L, LINC02256, GAS6-DT,
AC008115.3, YIPF3, ENDOG, LAMA3, DAB2, SYNE4, ZCCHC12, SMARCE1, ENSG00000262583, NAGLU, NGFR, TGFBR2, PLAC8, PSMB6, MRPL37, VEPH1, LYRM4, AP1M1, ENSG00000267261, SH2D6, ODAD2, MTPN, PSMA5, RPS4XP18, ENSG00000229931,
DDX24, HERC4, MPST, SERPINA1, PGAM1, NDUFC2, UPF3A, KLHL7, MCM10, COG6, H4C4, KIF3A, STARD8, ENSG00000249085, METRNL, BTNL12P, TMEM50A, KATNIP, MYO5B, TIA1, CDR2, ASL, PLCE1-AS2, ENSG00000275198, THUMPD3-AS1,
ENSG00000249141, SLC35A5, LINC00506, RPA1, GUSBP11, ZNF580, ENSG00000224086, WDSUB1, HAUS2, BEX3, CAPN5, MFF-DT, DIPK2A, ELAPOR1, P2RX6, POC1A, DOK1, GPRIN1, TRAPPC2, FBXO2, EPHB1, AMN1, IGF2BP1, CROCCP3, KHK,
PNRC2, SLC25A37, DLD, ENKUR, FBXL6, METTL25, PIGH, BRIP1, TEX14, NBPF14, BKGD, ENSG00000229291, FKTN, SMAD5, FAM168A, UNC50, ACOT9, LYST, FLNB, P2RY2, POMC, RHOBTB1, BIN1, C3orf18, TCF12,
GOLIM4, TBX18, ENSG00000279692, NAMPT-AS1, TNPO2, ACTN3, DHRS4, CLOCK, ERV3-1, BDKRB2, GNRHR2, TEDC2-AS1, OTX2, PBRM1, RNVU1-19, BRF1, BSX, HADHB, SLC2A11, SLC5A6, SOX2-OT, KANK4, SLC35B1, OAZ3, AAMP,
RNF20, LINC01132, DPYSL2, AC242426.2, NEMF, GLUD1, ANGPTL2, PRPSAP1, ZNF493, TEX9, LOXL2, RN7SL1, ENSG00000224418, PHKB, RAP1B, AP000894.3, EIF4A2, GJD4-AS1, BTG2-DT, SERINC4, AP004609.1, CTNNBL1, FLT1, ARHGEF7, ZNF205,
EIF2B4, BBC3, RNF32, PHF8, ARL6IP1, IGSF3, FLCN, H2AC7, MAML2, PDXDC2P, LRRC27, SIKE1, MIR4789, MRPS18C, ADARB1, TRHDE, LMO7-AS1, EXTL3, GPR160, ZNF655, VAC14, DOC2A, KCNIP2, ARID3B, POU2F2,
ADAMTS6, ENSG00000177822, BNIP3L, SEC62, METTL8, RSRC1, FBLN1, LINC02593, ELANE, LAMC2, PTDSS2, STYK1, TPI1P2, ENSG00000271853, AC074050.2, INAVA, AC104123.1, MRPL58, ZNF576, LOC101929494, ENSG00000283563, RFX3, TMEM42, LZTS2, MAP3K4-AS1,
FAR1, ENSG00000278041, DIAPH1, APIP, ENSG00000260537, ENSG00000283208, CTU1, GNAO1, S100A1, OSER1-DT, ANKRD13B, RFX1, URGCP-MRPS24, VPS35, SLC25A11, SUPT5H, ENSG00000255439, SUGCT, AC105137.2, CNOT10, AUP1, NSUN2, HNRNPH2, CCNJ, C3orf38,
SNHG11, ARMC2, ENSG00000240006, HCN1, KBTBD6-DT, RABIF, FAF2, FBXO25, QRICH1, SSR4P1, MIR17HG, ATP6AP1, RIF1, AP2S1, AC128709.1, AP000781.1, IBA57, TSPAN11, RN7SL155P, CRYM, TDH, C2orf76, WWP2, DAZAP1, EEF1G,
SH3YL1, PRKG1-AS1, NHERF1, SLC25A14, RP9P, CPVL, ENSG00000234076, FOXD3, LEPROTL1, NFKBIL1, RNF43, AC126763.1, KCNK4, CDC42EP3, ZDHHC22, MANEA-DT, AL390294.1, HGS, RASAL2-AS1, CCDC175, MESD, PABPC4, P4HB, FAM135A-AS1, PLAC9,
PFDN4, SNORA13, SNHG28, PRMT7, BANF1, SENP7, ENSG00000231909, SIK2, TVP23B, FBXO32, SPON1, KLHDC8B, RWDD2A, KCNIP3, DYNC2H1, TRBJ2-3, RANBP17, LAMB2, PACRGL, PLPPR5, XTBD1, NEPRO-AS1, CRABP2, MIA2, ETFBKMT,
RPL7AP8, LHB, XPA, FHL1P1, SNORD58A, CLASRP, ENSG00000264920, ZNF488, CCT6P3, LPIN1, TMEM254, VTRNA1-2, CDC14B, AL359710.1, AP001065.2, SLC22A17, ENSG00000264058, SNAPC2, GPN2, ZNF271P, AC009403.2, ELP5, HECA, UBE2G1, ENSG00000251396,
UBE2B, ENSG00000229498, UBA6-DT, ENSG00000225675, CDK11B, FBXO34-AS1, LINC00472, ALKBH3-AS1, ENSG00000235489, AL358933.1, SYNGR2, ZNF277, SDHAP3, MAP3K1, NISCH, LSM7, AC016738.1, VHL, AL513211.1, GPATCH3, NAPG, SRSF7, TTC17, AL645608.1, AL583722.1,
TRNAU1AP, AC098828.2, PLAC9P1, SUMO2, AUH, ENSG00000186184, TRAM2, ARFGAP3, MEF2C-AS2, HOXA7, CEP162, VSTM2A, CCDC159, ENSG00000278957, RMND5B, CABP1, PHF7, MAP1A, FBXW5, ZNF774, SHOC2, MRPS30-DT, RBM42, DAB2IP, MAIP1,
NEUROG3, BMP8A, GSKIP, CNOT12, VIRMA, AC134682.1, PIERCE1, EPB41L2, ENSG00000237259, BBS2, ENSG00000267179, ANG, ADNP, HELZ, AP001505.1, XPO1, GVQW3, PAM16, HNRNPC, AC008734.2, MARCHF4, USP3-AS1, ENSG00000271581, SUPT16H, DBT,
ITGA2, ZFHX2, SCIRT, PRPF40A, ALKBH5, HEBP2, PTPN5, SAP18, GLMN, AFG2A, TSPAN12, KIF23-AS1, LTN1, AC078846.1, PIWIL4, EMX2, AL050403.2, FAM21EP, TDP2, MYH10, RIN1, CBX3P2, AC016405.2, CCDC125, RAB4A-AS1,
SNAP25-AS1, HMGXB3, MYO9B, PHKA2, ENSG00000224358, PLEKHA2, PELO, PRKD3-DT, SSBP1, HNRNPF, DDR1, CXCL3, AC008494.3, USP31, ENTPD3-AS1, ZNF892, FAM241B, CACNB3, MXD1, RCAN1, LINC01210, PNKP, RPS27L, SLC43A3, SLC9A6,
MFSD2B, GRIN2D, UBE2D1, RNA5SP351, BEND3, ENSG00000272277, SEPTIN9, C19orf38, HS3ST3B1, RNY1, TSC22D3, MYLK, SF3A2, ENSG00000280040, DNPEP-AS1, ENSG00000257433, SMPD1, CRELD2, BAHD1, GHR, SCARA3, CAMK2N1, CBLN3, INO80E, TIGD7,
KLF6, RPS19BP1, RPGRIP1L, IL12RB2, MEF2C-AS1, RPS4X, CPSF1, TTC21A, ZNF232, MUC6, UPF1, TMEM106C, MCM2, VTRNA1-3, PRKAG2, NSMCE2, AC068389.2, ENSG00000184414, PRH1-PRR4, GLRX, HSPA4, TUBB8, TNFSF9, CDKN3, PTPRZ1,
CD81, ENSG00000272762, FBN1, DENND11, ZNF407, TOE1, CLIC5, COCH, MIR3195, SMIM7, BOLL, TRBJ2-6, JPH2, ZNF425, TBL2, LMO2, MEN1, TMEM170A, ADPRH, CENPS-CORT, GOT1, P4HA1, ENSG00000260000, MIR5695, PGD,
RTN3, DKKL1, RFX8, CA9, SYT7, SPEN-AS1, MICAL3, CHCHD2, CREB3L4, ZNF619, ITGB8, GATD1, LARGE2, GSTM4, ENSG00000223935, ZNF512B, RASL10A, ZNF56P, RERG, SYN3, ETS2, LOC124905119, ENSG00000251537, SMYD3, NUB1,
CCDC83, WDR35-DT, SH3RF1, SERTAD2, PITPNM1, AC092295.1, SYCE2, ENSG00000279407, ENSG00000279711, KIF3B, C10orf88B, PTPRF, ENSG00000214559, ZNF316, ACTR10, SF1, DOHH, DCP1A, ENSG00000261553, ZHX2, UTS2B, AC005779.2, RPL38, ADAM19, RNVU1-27,
PLEKHM1, FHIP1A, PSME4, SMIM14-DT, LIMD1, PPEF1, SERPINB6, CHCHD4, RPRD1B, PKP1, LYPD5, NDUFB10, C2orf68, STK32C, ENSG00000275630, HHIP-AS1, NUDT2, ERGIC2, EPHA5, SNAP47, AC133552.5, ZDHHC14, MYO5C, CDH22, HAND2-AS1,
HEATR6, AURKA, SMYD5, SMC3, ENSG00000214009, ACAT1, HEXIM2-AS2, MANEA, PPP3CB-AS1, PDCD11, GAREM1, POLR2D, HDAC9, RND3, LHX1, TMEM138, LMO4, TMEM116, HDGFL3, ALYREF, PSMA3, GET1, FAM20C, CDC123, CNEP1R1,
C1orf50, BRD10, AQP5, PMS1, XXYLT1, ENSG00000151067, RAB15, CMBL, SNAPC5, CAPRIN2, CAMK2G, SMG6, CMC2, ZNF180, SLC24A4, AL049780.2, UQCRC1, WASHC2A, AKAP8L, PSMB1, DRC8, VPS29, GPR137C, ADIPOR1, EAPP,
OGG1, ERF, H2BC26, LINC00917, ZCCHC9, FBLL1, ENSG00000229273, AC005614.1, MTRES1, ENSG00000268784, RPS6KA3, MIR4520-2, ENSG00000283233, ENSG00000271784, ATP1A1-AS1, NQO1-DT, DEPDC4, ENSG00000255642, INO80C, ZNF653, MICOS13, POLRMT, RAET1K, AVPR1B-DT, PSMD8,
MSH3, SOCS2, ENSG00000225720, USP39, ABHD16A, PLAT, MRPS27, FBXW7, VPS50, RPL28, TRIM28, MIPOL1, CEMP1, RPUSD2, LNC-LBCS, ARFGAP1, WDR76, CLEC16A, STK4-DT, ENSG00000253688, SNORD58B, USP2, GSK3A, NOP56, CELSR2,
BRD9P1, DHH-AS1, BNIP1, DNAAF8, ZNF438, NCOA7, ZNF235, LNCATV, MBD3, ENSG00000261427, LINC02028, GTPBP8, NIPBL, AC142472.1, SLC60A2-DT, MCRIP2, AC254629.1, CD63, DYRK3-AS1, AL035404.2, ENSG00000225806, ZMIZ2, SPECC1, STK38L, SYT5,
GNMT, CCDC57, ANKS1A, ENSG00000259753, CC2D2B, UBA1, UPP2, MIR1288, MIR320A, MIR4488, ZFAS1, PPP1CC, WDFY3, WDR70P1, ENSG00000254786, OXTR, SRRM2, ENSG00000224666, TSNAX-DISC1, PASK, IPO8, AC002310.4, LRIG2-DT, PGBD5, SAMD13,
MIR5588, C9orf43, NUP88, PELI3, TRIM23, MDH1, VTCN1, STK32B, WEE1, ZBED5, SNX17, CPSF6, GNB1L, VAPA, RNF114, BROX, IRF2BPL, C10orf143, PHTF1, ABHD17B, NADSYN1, ATPAF2, ENSG00000273345, AMFR, TEN1-CDK3,
LRRC75B, EPS8L1, UPP1, ENSG00000259609, MAGI2-AS3, GFM1, TSSK6, ENSG00000240063, H2AX, SCAF8, FN1, RARRES1, MIR762HG, LDLRAD3, FITM2, WDR53, AL354811.1, PGR, BEGAIN, SETD2, ENSG00000180071, FAAP20, TMC7, ENSG00000243993, SRRM5,
AC098934.4, COL4A6, ZBTB39, CDK5R1, EI24, SRSF2, WASH3P, ENSG00000259148, AL117332.1, TOB1, PPP3CA, WNT9A, HMGN3, CDK13, RNASEH2A, KPNB1-DT, RRAS2, TMEM192, C17orf113, COX14, EDN1, TEN1, ATIC, POLR2J4, RNU6-1238P,
KAT6B, G3BP2, ENSG00000270775, HOXA11-AS, SSC5D, BAG1, TFAM, COQ10B, SLC25A10, STON1, JUND, ENSG00000256825, CFAP68, MN1, CHD4, RIPPLY2, ACTN4, FAM151B-DT, EXD3, WIPF2, CLN3, APBA2, RCBTB2, CCNO, MXRA5,
THEM4, MIR3621, PLEKHM3, ITPKC, LINGO1-AS1, AC100835.1, TMA7, ENSG00000255254, EPIST, HIP1, ENSG00000204860, LOC124902769, FARSA, ENSG00000231566, SOX9-AS1, FDXACB1, C19orf73, KLHL8, AC053503.5, ENSG00000257839, ENSG00000272162, EPG5, IFNAR2, SPTB, ORC1,
ATP1A3, PCAT7, VPS13B-DT, KRTAP5-AS1, EFEMP2, VEZF1, FOXL2NB, ZNF747, PSMD14, ENSG00000256248, WDR35, SRRM1, AC022034.4, ZFAND3-DT, TSPAN33, STX8, RNA5SP243, ENSG00000261437, AC006058.3, KIF1C, NUDT16L1, NOS2P3, GCC2, AP002840.1, FERMT1,
PSORS1C1, BRIX1, LUC7L, NR4A1, ENSG00000235013, MIR3936HG, RHBDD2, PEX10, ENSG00000257718, BTRC, EPCIP-AS1, ENSG00000232065, LINC03057, SLC60A1, ENO2, AXL, BAZ1A-AS1, SACK1D, ABTB3, ZBED6, CZIB, SYNJ2, PATL2, RAB1A, ENSG00000256540,
PTMS, TULP3, SORBS2, ACOT12, AP001476.2, TTLL1, SIAE, B3GNT2, ENSG00000233937, RIC8A, SYNRG, ZMAT4, C1QL4, RRAGC-DT, RASSF1, PADI1, NMRAL1, MIA2-AS1, SIGIRR, ENSG00000253884, ISM1, ZBTB21, MPI, ENSG00000259467, VPS9D1,
SLC49A3, LRIF1, MTMR9, CHML, NKAIN3, USP4, ASPH, ZC3H6, ZNF681, PIM1, RANBP2, ENSG00000261423, MICB, PIK3C3, PCED1A, LINC01003, TPPP, AC009120.2, BIRC6, KRTAP19-9P, XRN1, PSMD13, GGCT, MCIDAS, ATP23,
TBCK, RTL10, SNRNP48, CNOT7, AP1S2, NFKB2, PALM2, SH2B1, TUB, HLA-B, PARD3, VAV3, ENSG00000245526, FAM149A, SLC12A6, CHP1, GJB6, GTPBP1, RANBP9, ENSG00000250500, SEMA3F, PARN, PPFIA3, MYH9, ENSG00000250762,
ATP8A2, ENSG00000267340, SDHAP2, LOC107985020, ERAL1, MIR4740, SLC27A3, BIRC5, TSEN15, P3H3, SPOPL, ITGB1-DT, POLE4, CNGB1, DDIT4L, NSD3, JMY, LINC02872, ZNF286A, TSSK3, KIF2C, TGFBR3, COX7C, ENSG00000215790, ENSG00000239445,
CHRDL1, DLL1, PIP4K2A, RAD51-AS1, MISFA, CIB2, USP20, ERG28, ESAM-AS1, COMMD3, ARHGAP21, CDC16, PRRT2, LRRN2, NDUFC1, HSD17B7, EWSR1, LDHB, TSTD2, SLC31A2, GIPC2, MON1B, C10orf95-AS1, MT-TA, AL160291.1,
CCDC9B, AC006947.1, SLC35F5, TUFM, ENSG00000272172, CNPY1, CDC42SE1, ZNF607, DDX55, ZNF559, ENSG00000169093, ZNF383, LOC105371430, THAP11, TRA2A, GEMIN4, NPR2, RNF139-DT, RNF175, BOC, AL158152.2, MIR3178, TRAPPC11, WDR1, MRPL51,
VSTM5, BCAS2, AL137856.1, CBX1, SPATA18, ATP11B, GPR107, AC120024.1, ENSG00000224786, AC079305.1, FAM3A, POFUT4, TSPAN13, TMEM144, FAM174C, AC004895.1, RPL27A, AC016526.4, PDCD10, RUSF1, ENSG00000278934, SOWAHC, TBCD, GPR176-DT, LONRF2P1
